Organism: Mus musculus
Source: Gene Ontology annotations
Aspect: biological process
Evidence codes: IEA electronic annotation; IMP mutant phenotype; ISO sequence orthology

Genes annotated directly (3):
- Cd300lf (CD300 molecule like family member F): involved in, IMP PMID:26124135
- Il13 (interleukin 13): acts upstream of or within, ISO | involved in, IEA; ISO
- Jak1 (Janus kinase 1): involved in, ISO

Genes annotated directly: involved in, IEA; ISO (4):
- Il4ra (interleukin 4 receptor, alpha)
- Il13ra2 (interleukin 13 receptor, alpha 2)
- Il13ra1 (interleukin 13 receptor, alpha 1)
- Stat6 (signal transducer and activator of transcription 6)

GO term: interleukin-13-mediated signaling pathway
The series of molecular signals initiated by interleukin-13 binding to its receptor on the surface of a target cell, and ending with the regulation of a downstream cellular process, e.g. transcription.
Identifier: GO:0035772
Synonyms: IL-13-mediated signaling pathway; interleukin-13-mediated signalling pathway
Parent terms: is a cytokine-mediated signaling pathway; part of cellular response to interleukin-13
